microRNA: cfa-miR-223
Species: Canis lupus familiaris
Database: miRDB v6.0
Method: targets predicted by MirTarget, scored from 50 to 100; a score above 80 is most likely real

Predicted targets, score 80 to 90 (36):
ARPC1A, ATP1B1, CBX5, CHUK, DNAJB13, DPF3, ENOX2, ERO1B, HIGD2A, HOATZ, KANSL1L, LOC100685875, LOC480441, MPZ, MTFR1L, NFIA, NPNT, NXF3, OLFML1, PDS5B, PTBP2, PXK, RNASEH2B, RPS6KA6, RUBCN,
RUBCNL, SACS, SEPTIN6, SLC39A1, SMAD1, TSC1, TUBGCP4, ULK2, WWTR1, XPR1, ZC3H13

Predicted targets, score 90 to 100 (18):
ACVR2A, ARMCX1, ATP7A, CPNE4, FBXW7, GALNT18, GPR22, HMGCS1, HOOK3, HSP90B1, IGF1R, NFIB, PARP9, PCK2, RRAS2, SULT1D1, TENT5A, VCPKMT

Transcript models since retired from RefSeq, score 80 or more (103):
- XM_005622809
- XM_005640603
- XM_862253
- XM_014114843
- XM_005641570
- XM_005621532
- XM_005641812
- XM_005629555
- XM_005641809
- XM_014113733
- XM_014113731
- XM_014117765
- XM_005623558
- XM_014121905
- XM_005633520
- XM_005621531
- XM_005619795
- XM_005626040
- XM_014120046
- XM_547295
- XM_014118119
- XM_014110123
- XM_014118118
- XM_544697
- XM_014110679
- XM_541487
- XM_014110944
- XM_014106384
- XM_005620893
- XM_005640608
- XM_014116969
- XM_014119613
- XM_014116968
- XM_014115694
- XM_014110285
- XM_014121917
- XM_014110121
- XM_014107340
- XM_005635173
- XM_014119612
- XM_539696
- XM_547338
- XM_005632290
- XM_005638944
- XM_014121911
- XM_546199
- XM_014119614
- XM_014110284
- XM_534554
- XM_003640225
- XM_014110677
- XM_014119963
- XM_005626044
- XM_005631965
- XM_014111757
- XM_014117766
- XM_014111300
- XM_014113735
- XM_848686
- XM_014110122
- XM_014109816
- XM_014115483
- XM_014106403
- XM_014113732
- XM_014106404
- XM_537487
- XM_014111852
- XM_014110120
- XM_014106980
- XM_014114374
- XM_014122798
- XM_014109010
- XM_005615770
- XM_005629556
- XM_005626043
- XM_014106398
- XM_014117487
- XM_536971
- XM_014117760
- XM_014110287
- XM_014117759
- XM_014111854
- XM_005626526
- XM_014113736
- XM_014122797
- XM_005640607
- XM_014115995
- XM_005615319
- XM_005638494
- XM_005629339
- XM_014117764
- XM_005638945
- XM_014116967
- XM_005615771
- XM_014114449
- XM_014107392
- XM_014118122
- XM_014113734
- XM_005626525
- XM_858579
- XM_531791
- XM_014111917
- XM_005625176
